Organism: Homo sapiens
Source: DISEASES (Jensen lab), knowledge channel; confidence from 1 to 5

Genes annotated directly (2):
- SMAD4 (SMAD family member 4): confidence 5, MedlinePlus
- BMPR1A (bone morphogenetic protein receptor type 1A): confidence 5, MedlinePlus

Term: juvenile polyposis syndrome
A gastrointestinal system disease that is characterized by predisposition to hamartomatous benign polyps in the gastrointestinal tract, specifically in the stomach, small intestine, colon, and rectum.
Identifier: DOID:0050787
Synonyms: BMPR1A-related juvenile polyposis; familial polyposis of entire gastrointestinal tract; GENERALIZED JUVENILE POLYPOSIS/JUVENILE POLYPOSIS COLI; JIP; JPS; juvenile intestinal polyposis
Parent terms: is a autosomal dominant disease; is a Cronkhite-Canada syndrome; is a Hereditary Neoplastic Syndromes
